MP:0009243 hairpin sperm flagellum
Mus musculus, Enrichr library MGI Mammalian Phenotype 2017

Set type: genes associated with a phenotype

Genes (13):
THUMPD3-AS1, Septin4, Fhl5, Tekt2, Prss21, Fkbp4, Slc26a8, Ros1, Adcy10, Selenop, Ido1, Prnd, Taf7l
